Organism: Saccharomyces cerevisiae S288C
Source: Saccharomyces Genome Database phenotype annotations

Genes whose perturbation gives this phenotype (2):
- BCK1 (mitogen-activated protein kinase kinase kinase BCK1): null, classical genetics PMID:18486603
- SLT2 (mitogen-activated serine/threonine-protein kinase SLT2): null, classical genetics PMID:18486603

Phenotype: resistance to chemicals: decreased (2,3-dihydroxybenzaldehyde)
Parent terms: is a resistance to chemicals: decreased
